# BTNL8

Organism: Homo sapiens
Source: Enrichr library BioPlex 2017
Set type: proteins that physically interact with the named protein or belong to its complex
Resource: http://bioplex.hms.harvard.edu/

Genes (31):
- CACNA2D1 (calcium voltage-gated channel auxiliary subunit alpha2delta 1)
- OSBP (oxysterol binding protein)
- LEPR (leptin receptor)
- TM2D3 (TM2 domain containing 3)
- PLXNB2 (plexin B2)
- ITGA6 (integrin subunit alpha 6)
- MGRN1 (mahogunin ring finger 1)
- CACNA2D2 (calcium voltage-gated channel auxiliary subunit alpha2delta 2)
- RNF149 (ring finger protein 149)
- ITGA2 (integrin subunit alpha 2)
- CNTNAP3 (contactin associated protein family member 3)
- GLRB (glycine receptor beta)
- TMEM87A (transmembrane protein 87A)
- DNAJC16 (DnaJ heat shock protein family (Hsp40) member C16)
- ITGA7 (integrin subunit alpha 7)
- ITGA4 (integrin subunit alpha 4)
- TMEM231 (transmembrane protein 231)
- TCTN2 (tectonic family member 2)
- CNNM1 (cyclin and CBS domain divalent metal cation transport mediator 1)
- NETO2 (neuropilin and tolloid like 2)
- SCARB1 (scavenger receptor class B member 1)
- LNPEP (leucyl and cystinyl aminopeptidase)
- MFAP3 (microfibril associated protein 3)
- RNF130 (ring finger protein 130)
- PTGFRN (prostaglandin F2 receptor inhibitor)
- ITGA8 (integrin subunit alpha 8)
- TMEM106B (transmembrane protein 106B)
- OSBP2 (oxysterol binding protein 2)
- TMEM131L (transmembrane 131 like)
- ATRN (attractin)
- TMEM219 (transmembrane protein 219)
